REST (RE1 silencing transcription factor)
Homo sapiens, ChEA3 tissue library, liver

Content: genes co-expressed with the factor in samples of this tissue

Co-expressed genes (300):
PPP1R12A, MATR3, RO60, SMARCA5, AQR, BCLAF1, ICE2, PHIP, KDM5A, ZZZ3, SLF2, APC, RBM12, SCAF11, PBRM1, CEP85L, CEP97, ASCC3, MIB1, DICER1, RLIM, SMC5, TOP2B, VPS13C, CAND1,
TCF12, XPO4, ZNF518B, CENPC, DCP2, ACAP2, FER, NAA15, LCOR, RANBP2, RIF1, RAPGEF6, SRFBP1, PCNX4, CDC73, ZNF678, SENP6, DDX6, ALMS1, PHACTR2, PDS5B, SMARCAD1, ZNF106, CLASP2, ATM,
MGA, SETX, OSBPL8, USP37, TPR, SLK, FNIP1, SMCHD1, CPSF2, DYNC2H1, POMK, CBX5, WAPL, TRIP12, DHX15, UBR1, ZNF148, DPP8, USP34, RSBN1, PDS5A, TASOR, ZBED6, PCM1, USP45,
PPIP5K2, LNPEP, SCAF8, RB1, ATP7A, ARID2, NAA25, BRCA2, ATRX, ZNF292, PRR14L, BACH1, UBXN7, CTDSPL2, NPAT, FUBP1, FRYL, HACE1, CHD1, TET2, BBX, SLC30A9, PIBF1, MMS22L, DOCK7,
ZNF207, BIRC6, NUP58, ZNF800, PIKFYVE, EPS15, TET1, CEP192, ATF7IP, TEX10, ERBIN, CHD9, HEATR1, TAS2R64P, ATAD2B, DDX18, ZNF724, AKAP11, ATP6V0A2, DMXL1, UTP20, KDM3B, GTF3C3, G2E3, PIK3CA,
KLHL9, RP11-382A20.3, DDX52, TMED8, G3BP1, RICTOR, DCAF16, PHF6, CPSF6, TRIM33, FAM13B, TAF1B, CLTC, MTF2, GAPVD1, ATP11B, AP3B1, MFAP3, RFX7, MIS18BP1, ZNF184, ZNF136, EXOC5, LARS1, HIPK1,
ZNF426, RAB3GAP2, DNAJB14, SRSF10, USP25, TAS2R50, HAUS6, SLC39A10, LRBA, TOPORS, ERCC6L2, ZFR, SMAD2, ZNF721, MTMR9, CEP350, ZNF708, SP4, ZBTB11, ZNF551, RELCH, AFG2A, SETD2, AP4E1, LIN54,
ZMYM4, CCP110, SPAST, DDHD1, ZNF850, LATS1, NSD1, NEDD1, USP9X, BDP1, ZNF714, STRN, PTAR1, USP33, LTN1, BCAT1, ZNF407, ZNF460, INTS2, ZNF85, SBNO1, CCNT1, CEP290, ZGRF1, POLR2M,
BOD1L1, MTREX, ZNF772, POLR2B, PHF3, ZFC3H1, ZDHHC21, ZNF430, PJA2, ZNF644, ZNF286A, TNPO1, NIPBL, ZNF451, PIK3C3, TBCK, MED23, MAP3K1, ARFGEF1, PRMT9, STXBP5, PRPF40A, TANC1, MBD5, DIAPH3,
SHPRH, SENP5, TAS2R19, CEP135, ST8SIA6, NIN, NSD3, MTR, CEP128, RASA1, DENND4C, KIF5B, CSDE1, FANCM, SMC2, RNF6, ZNF730, G3BP2, MSH6, CNOT2, SDAD1, RUFY2, ANKRD36C, ZNF81, KIDINS220,
NUDT21, FAR1, GPATCH2L, SP3, USP1, MCPH1, CPAP, KIF20B, FOCAD, KLHL11, POFUT3, ADNP2, MED13L, ZNF484, KIF18A, USP47, BRIP1, WDR7, PLCG2, RP11-712B9.6, DHX9, FBXO30, KIF14, ZBTB39, RP4-814D15.1,
NF1, PUS7L, MTRNR2L10, JARID2, NCOA3, ZBTB34, TAS2R63P, USP24, RP11-474L11.5, EPG5, GPR63, KDM5B, TRIM59, SOCS4, TGS1, SNX6P1, FZD3, DNM1L, IREB2, ZNF43, COG5, YME1L1, PRMT1P1, PPAT, RNF169
